Set: Amyopathic dermatomyositis
Species: Homo sapiens
Database: Enrichr library Rare Diseases GeneRIF Gene Lists
Set type: genes associated with a disease
Resource: https://www.ncbi.nlm.nih.gov/gene/about-generif

Genes (12):
IFNA1 IFNB1 MORC3 ADAM17 FOXP3 S100A8 CCL11 IL6 IFNW1 CCL2 IFIH1 S100A9
